# Capaapp

Organism: Caenorhabditis elegans
Source: Alliance of Genome Resources curated wild-type expression

Embryonic cell of pedigree Capaapp.

Genes expressed here (2):
- pha-1 (F-box domain-containing protein;FTH domain-containing protein): (Nematoda Life Stage, in situ reporter) PMID:7607088
- hlh-1 (Myoblast determination protein 1 homolog): (Nematoda Life Stage, immunohistochemistry) PMID:2175254; (Nematoda Life Stage, RNA in situ) PMID:7607073

Identifier: WBbt:0006040
Parent terms: is a body wall muscle cell from C lineage; is a embryonic cell; is a VLL muscle
